Relations of Homo sapiens AQP7 in MSigDB transcription factor motif sets, through Pathway Commons

AQP7 has its expression controlled by ATF1; ESRRA; MEF2A; PITX2; PPARA.